Gene list: cirrhotic
Species: Homo sapiens
Database: Harmonizome dataset GeneRIF Biological Term Annotations
Set type: biological term
Association: gene-biological term associations from literature-supported statements describing functions of genes
Measurement: association by literature curation

Genes (76):
- ADM (adrenomedullin)
- AFP (alpha fetoprotein)
- AGT (angiotensinogen)
- AQP1 (aquaporin 1 (Colton blood group))
- ARG1 (arginase 1)
- ARG2 (arginase 2)
- AVP (arginine vasopressin)
- BMP7 (bone morphogenetic protein 7)
- CAV1 (caveolin 1)
- CCL2 (C-C motif chemokine ligand 2)
- CCN2 (cellular communication network factor 2)
- CCR5 (C-C motif chemokine receptor 5)
- CD14 (CD14 molecule)
- CD86 (CD86 molecule)
- CDKN1A (cyclin dependent kinase inhibitor 1A)
- CDKN2A (cyclin dependent kinase inhibitor 2A)
- CNR1 (cannabinoid receptor 1)
- CNR2 (cannabinoid receptor 2)
- CRP (C-reactive protein)
- CST3 (cystatin C)
- CXCL12 (C-X-C motif chemokine ligand 12)
- EDN1 (endothelin 1)
- EDN3 (endothelin 3)
- EPOR (erythropoietin receptor)
- F3 (coagulation factor III, tissue factor)
- FGF2 (fibroblast growth factor 2)
- FGFR1 (fibroblast growth factor receptor 1)
- FGFR2 (fibroblast growth factor receptor 2)
- FLT1 (fms related receptor tyrosine kinase 1)
- GHRL (ghrelin and obestatin prepropeptide)
- GPC3 (glypican 3)
- GRIN1 (glutamate ionotropic receptor NMDA type subunit 1)
- GRIN2A (glutamate ionotropic receptor NMDA type subunit 2A)
- GRIN2B (glutamate ionotropic receptor NMDA type subunit 2B)
- GSK3B (glycogen synthase kinase 3 beta)
- HFE (homeostatic iron regulator)
- HMOX1 (heme oxygenase 1)
- HTR2A (5-hydroxytryptamine receptor 2A)
- IGF1 (insulin like growth factor 1)
- IGFBP3 (insulin like growth factor binding protein 3)
- JAK2 (Janus kinase 2)
- KDR (kinase insert domain receptor)
- KRT18 (keratin 18)
- KRT19 (keratin 19)
- KRT8 (keratin 8)
- LEP (leptin)
- LEPR (leptin receptor)
- MAGEA4 (MAGE family member A4)
- MDM2 (MDM2 proto-oncogene)
- MIR24-1 (microRNA 24-1)
- MIR27A (microRNA 27a)
- NPPA (natriuretic peptide A)
- NPPB (natriuretic peptide B)
- NPPC (natriuretic peptide C)
- PDGFA (platelet derived growth factor subunit A)
- PDGFRA (platelet derived growth factor receptor alpha)
- PDGFRB (platelet derived growth factor receptor beta)
- PTEN (phosphatase and tensin homolog)
- RBP1 (retinol binding protein 1)
- REN (renin)
- SERPINA1 (serpin family A member 1)
- SH2D4A (SH2 domain containing 4A)
- SOD2 (superoxide dismutase 2)
- SPP1 (secreted phosphoprotein 1)
- TLR2 (toll like receptor 2)
- TLR4 (toll like receptor 4)
- TNF (tumor necrosis factor)
- TNFRSF11B (TNF receptor superfamily member 11b)
- TNFRSF4 (TNF receptor superfamily member 4)
- TP53 (tumor protein p53)
- TRIM63 (tripartite motif containing 63)
- VASH1 (vasohibin 1)
- VEGFA (vascular endothelial growth factor A)
- VEGFD (vascular endothelial growth factor D)
- VWF (von Willebrand factor)
- WT1 (WT1 transcription factor)
